Organism: Mus musculus
Source: Alliance of Genome Resources curated wild-type expression
Aspect: anatomical structure

Genes expressed here (12):
- Cdh17 (cadherin 17): (TS21, immunohistochemistry) PMID:11376485
- Abcb10 (ATP-binding cassette, sub-family B member 10): (TS21, RNA in situ) PMID:10835348
- Ptpn23 (protein tyrosine phosphatase, non-receptor type 23): (TS20, knock-in reporter) PMID:19378249
- Hes1 (hes family bHLH transcription factor 1): (TS19, RNA in situ) PMID:14702043; (TS21, RNA in situ) PMID:14702043
- Hnf1b (HNF1 homeobox B): (TS23, immunohistochemistry) PMID:11934848
- Onecut1 (one cut domain, family member 1): (TS23, immunohistochemistry) PMID:11934848
- Cdh4 (cadherin 4): (TS28, immunohistochemistry) PMID:7493641
- Cdh1 (cadherin 1): (TS28, immunohistochemistry) PMID:3884348; (TS21, immunohistochemistry) PMID:11376485
- Sox9 (SRY (sex determining region Y)-box 9): (TS27, immunohistochemistry) PMID:39726108
- Pdx1 (pancreatic and duodenal homeobox 1): (TS19, knock-in reporter) PMID:8631275; (TS23, knock-in reporter) PMID:18294628; 3 more
- Dact1 (dishevelled-binding antagonist of beta-catenin 1): (TS20, knock-in reporter) PMID:24681206
- Amy (amylase complex): (TS24, immunohistochemistry) PMID:14702043

Structure: common bile duct
Identifier: EMAPA:17201
Parent terms: is a extrahepatic bile duct
